Organism: Homo sapiens
Source: miEAA, miRPathDB Reactome mature

microRNAs (8):
hsa-miR-18a-5p hsa-miR-18b-5p hsa-miR-2054 hsa-miR-30a-3p hsa-miR-4735-3p hsa-miR-5007-5p hsa-miR-582-3p hsa-miR-624-3p

microRNA set: Mitochondrial iron-sulfur cluster biogenesis
